Organism: Homo sapiens
Source: Harmonizome dataset COSMIC Cell Line Gene Mutation Profiles
Set type: cell line
Association: gene-cell line associations by mutation of gene in cell line
Measurement: gene mutation by data aggregation

Genes (722):
NAV2, INPP5K, ELAPOR1, HERC1, MYH6, OSTC, GYS1, DOCK7, CRACD, PKNOX1, HNRNPCL1, VWA5A, FHIP2B, SMARCA2, OR6C75, PPP2R5C, FAM135B, SEMA6D, SYNE2, ENTREP1, TMEM106B, SHTN1, PCDHB6, ARHGDIG, DLG5,
EIF3H, TOX, CYP4Z1, C2CD3, RBM12B, ADGRB3, CST2, ADCY9, TM4SF18, DPM1, ZNF418, FCSK, XIRP2, SLCO1C1, DHX37, MBTPS1, ZNF559, SLCO2A1, SET, ZNF571, TLN1, DUOXA2, TUBAL3, CASS4, NXPE3,
HORMAD1, SPAM1, SLIT1, FEZ2, BAZ1A, LRRK1, TRIP11, ZNF354C, SLC35B4, NTSR1, SEC16B, SACK1H, ENPP2, EXOC3L2, ZNF782, POF1B, KIF13A, TMEM91, OR14I1, MPHOSPH8, MINK1, PDLIM5, SLC1A2, ITPKA, MUC16,
CNTN6, RPL5, TRAPPC8, CPN2, SLC12A2, NUP88, CHRNA10, AOC2, TP53BP1, AFDN, CFAP46, SLC9A8, RIC8A, FAM161A, LMOD3, NPC1, GABRB3, ADCY10, IL36R, GIGYF1, NCOA3, PCDHGA8, ACTA1, RNF13, CRYZL1,
ANKRD52, ALG9, RYR3, ZNF292, SLC25A31, C1RL, HGFAC, EGF, DCHS1, NAT10, SLC38A10, SYNGR1, RPL3L, DECR1, NOSTRIN, PIDD1, CCL7, PSME2, CPEB2, SHROOM4, PIGK, RNF44, TNFRSF21, SIGLEC5, AS3MT,
SH3TC2, ZBTB38, ANKEF1, MTCL2, NFATC4, NEK1, TULP4, ROS1, BRF1, HTT, USP42, FARS2, IFIH1, ZNF276, RBM12, ARHGEF12, RRP12, ITGAX, ADD1, TRPC5, RIMS2, EHMT1, KIR3DX1, FAM171B, PKD1L2,
LAMA3, OCRL, WNT9A, APP, C1QTNF9B, TMC5, TNFAIP3, SBNO2, CCAR1, FIBIN, DNAH6, LRSAM1, ZNF717, FAT4, KLHL4, KRTAP5-1, ZW10, POM121C, LHFPL4, CLDN1, PRKD1, PLA2G7, HMCN1, RUFY1, KYAT3,
PFKFB4, SAMD3, USP35, ZNF287, NEK5, LYST, YTHDC2, PAN3, PFKL, ZNF189, ROBO4, MINAR1, KCNV1, KIAA1217, MYBPC3, DPP8, ASAP3, ZNF416, CEACAM5, ZNF500, CCDC149, FBN3, FAT3, NECAP1, ZNF573,
FDXACB1, PHLDA1, BBS9, SYNCRIP, PCP2, ADAM22, TET2, TXNDC11, KIF27, AJAP1, CCDC42, SHISA5, WDFY4, TARBP1, ARRB2, BCKDHA, MRC2, TMEM132C, DCAF8L1, COL6A3, DRC3, CFH, RNF138, TRIM29, RELB,
STRIP2, MMP25, PNOC, GNAT1, PHF3, DSCAML1, LOC81691, SH2D7, LILRA3, OR51G2, TRMU, DNER, LYVE1, ZSCAN20, BMF, EPHA7, INSRR, PLG, CNTN5, NIBAN1, GABRA3, TEX101, NHSL3, BCKDK, RAB27A,
ANKRD36C, TNK2, PTCH1, LRRC14, OR51S1, TLR8, ZBBX, SEPTIN11, CCDC150, RAB3IP, PPP6R1, ENOX1, CDH10, ADAMTS19, UGGT2, SLC9A9, HHIP, ABCA13, STK11IP, VPS13C, ARFGEF2, CAT, SETD2, ACAP1, PRAMEF1,
ZNF837, FAM47E, STYXL2, ARHGEF18, KEL, NUP214, TYRP1, H4C2, BAZ1B, RBM46, OFCC1, KRTAP29-1, KCNU1, LAT, LRIG1, ZNF655, GSK3A, DUSP22, MROH2A, SYNE1, OR52K2, WDR44, RPL6, WDR31, IFITM5,
MEGF10, PCDH15, ADGRL2, TUBA3E, ITGB4, KIF1A, GGA1, ZNF875, CST4, LILRA2, KMT2C, MYOCD, MYLK, KIF1C, CLEC4G, ANGEL1, SGCB, VCAN, ERCC1, TRPM8, ABCG5, F2R, OR51B5, XPO5, MANSC4,
PDE4DIP, NFATC3, PROX1, CCAR2, SMYD3, JAM3, ZNF812P, FBXO36, ATP6V0A2, ZMYM3, AKAP6, PDE9A, SDK1, ZNF543, KCNQ1, MIA2, DNAH11, CACNA1D, SMC3, N4BP2, PRRG2, KHDRBS2, PLXNA3, NPEPPS, BCL9L,
TRIM74, GCN1, CD4, PLD3, PTPN21, EPS8, LAMB4, SMYD1, KDM5B, IGFN1, CDKL4, DSG4, DNAH2, NOD1, ATP2C1, GEMIN6, CAPRIN2, RGPD3, ZNF541, RXFP3, ZBTB17, UCP3, ANO1, TRIM59, EYS,
DCAKD, LIN9, MACO1, PTPRF, ZSWIM5, QRFP, SKIC3, PPL, GCC1, ARHGAP18, ZNF492, SLC25A23, SH2D3C, SRP14, MYH7, ANXA9, PTPRS, KDM8, TLL1, ADAMTSL2, MEGF9, DISC1, PIGR, TBC1D2, TRIM50,
AKR1B10, FRG2C, CEP350, USH1C, RORB, GAA, LRRC3, ZFHX3, SMTN, ASB10, MAGEB4, DST, MFSD1, HPS1, PRPF38B, MAD1L1, FAM86B2, NPAS4, GRB10, NSMAF, TGFB1I1, COL5A1, DENND6A, STAB1, GIPC2,
PITPNC1, GAGE1, OBSL1, RAI1, CR1, PCDHB13, SPTA1, FREM1, CYSLTR1, MTOR, SAMSN1, TMED3, TMCO4, CELSR1, CPXM2, RIC8B, RALGDS, CNTN2, MYH1, PCDHB4, IGF2R, H1-2, SMAD4, LIN7C, LHFPL3,
MTCL1, ZNF423, RNF103, KCNV2, CPEB4, ZFYVE16, ZNF98, BRIP1, CLK2, KRT222, RNASE12, MGA, F2RL2, CEP164, NEDD4, GSE1, SCN10A, GORAB, OR13F1, F13B, ARHGAP44, ANKRD35, PLXNA2, SEZ6, LRRK2,
IRAK3, TTC28, PFKFB2, FBXO16, SASH1, XDH, SORL1, ORC1, CD1C, LPIN1, ZNF836, NYNRIN, OR10A5, KDM6B, SHC1, DNAH17, BNIP1, PEX6, MAGEB1, MAP3K14, ATP13A5, BAZ2A, RCBTB1, IGSF9B, CHIA,
GFUS, SPATA13, KANK1, SFTPB, USP28, MERTK, ADAM29, COG6, NPSR1, NR2E3, PHLPP2, CUL7, MUC4, HIC1, SEC24A, TMEM17, PRPF8, PKLR, SLCO4A1, CD274, GPR139, DBNDD2, YBX1, PBX1, PABPN1,
GRIK4, FOXM1, ME1, PABPC1L, CPT1A, SVOPL, PHACTR3, CASP8, ARMC10, CWF19L2, CHD6, AHNAK2, ZNF516, TET1, MAP4K2, CASQ1, PDE2A, RIC1, SMC4, SEPTIN3, ZYG11A, PJA1, AARSD1, PPP2R1B, SIPA1L3,
CCDC88C, PSMA1, SIKE1, EXOC6, KIF9, HLX, GABBR2, PLK1, MSANTD4, RAPGEF4, ACIN1, TTC39A, OTUD4, ZNF860, CAPNS2, CACNA1H, TRPM5, TRMT6, ADH7, MICA, UBR3, PTGES3L-AARSD1, RHBDF2, ATP1A1, PCDHB8,
POLG, CEP192, URB2, GZMM, SLCO3A1, CAPN3, RTL3, KRT35, RTTN, TTN, MAP3K10, PLEKHG5, LARGE2, USP10, ALDH1A1, DNAH7, DUOX1, PGAM4, TRPS1, EPHB6, MAMDC4, SPTBN5, CRYBG1, EOGT, GLRX2,
TCHH, GRID2, AK9, TNXB, WFDC1, ADRA1A, WASHC4, PCSK7, CC2D1A, H2BC4, FBRS, SETD5, ACP4, MAVS, ZFYVE26, MUC3B, ZNF708, CAPG, VPS35, NDOR1, SLC27A1, TRAPPC9, BRD9, QARS, COPE,
TSPOAP1, MRRFP1, DYNC1I2, COL16A1, EFCAB5, RXYLT1, DAAM2, ANKRD27, PICALM, ZIC4, PPP4R4, WDR91, CD22, TOPBP1, NTRK2, GARIN1B, GRK6, NINL, NEO1, EXOSC10, DCDC1, RELN, ZNFX1, MYO7B, POFUT1,
MUC12, MYCBP2, ATF2, SGF29, MTERF3, TAF1L, TENM2, VPS11, DOT1L, SEL1L2, NAMPT, PLEC, PLCZ1, ACLY, MYBL2, CBX2, HLA-C, ITM2C, THADA, ALG12, SLC4A4, CEP170B, SMPD3, MR1, RGS11,
OR10H3, SLC17A9, ASIC5, SIGLEC8, FAM157A, KALRN, NPHP4, SULT2A1, DRC7, OR2AK2, CCDC121, ELANE, PXYLP1, UNC80, PDGFA, FBXO8, PRKDC, MTNR1A, ITGB1BP1, STEAP3, ANPEP, CNTRL, FCN2, MACF1, ST18,
OR1E1, SEMA6B, SCUBE2, BACH1, BAG3, RAMAC, KIF19, ZNF345, DGKB, GPS2, H1-5, NRF1, WDR72, KNG1, LMF1, COL4A5, JKAMP, KRTAP9-1, MUC3A, HSPB7, ETFDH, COPB2

Gene set: KYM-1
cell line derived from soft_tissue (Cancer Cell Line Encyclopedia)
